Disease: Night Terror
Species: Homo sapiens
Database: Rat Genome Database disease ontology annotations
Description: A disorder characterized by incomplete arousals from sleep associated with behavior suggesting extreme fright. This condition primarily affects children and young adults and the individual generally has no recall of the event. Episodes tend to occur during stage III or IV. SOMNAMBULISM is frequently associated with this condition. (Adams et al., Principles of Neurology, 6th ed, p391)
Identifier: DOID:9000966
Synonyms: Adult Night Terror; Adult Pavor Nocturnus; Childhood Night Terror; Childhood Pavor Nocturnus; Pavor Nocturnus; Primary Night Terror
Parent terms: is a Sleep Arousal Disorders
Evidence codes: IAGP association of genotype and phenotype

Genes annotated directly (4):
- DDX3X (DEAD-box helicase 3 X-linked): IAGP from ClinVar PMID:25741868
- NPC1 (NPC intracellular cholesterol transporter 1): IAGP from ClinVar PMID:28492532
- PPP2R5C (protein phosphatase 2 regulatory subunit B'gamma): IAGP from ClinVar PMID:25741868
- UTP20 (UTP20 small subunit processome component): IAGP from ClinVar PMID:25741868
